# NCIH1915

Organism: Homo sapiens
Source: Harmonizome dataset CCLE Cell Line Gene Expression Profiles
Set type: cell line
Association: gene-cell line associations by differential expression of gene across cell lines
Measurement: gene expression by microarray

Human non-small cell lung cancer cell line. (BRENDA Tissue and Enzyme Source Ontology, BTO_0004426)

High expression (705):
CIDEA, TCEAL1, BMAL1, TXNDC17, LOC257396, CHRNA9, NFU1, ASNSD1, NIFK, TMEM126B, RUFY2, MBOAT2, CCDC17, PSMA4, NDUFB3, DNHD1, MED31, EPHX4, KRABD1, LINC00467, LRP2BP, DAW1, TMEM126A, C12orf56, ATP5MJ,
SCNN1D, ANAPC11, TYW5, KIF18A, HSCB, SGO2, GNPNAT1, RBX1, ZZZ3, TFAM, MEIG1, MORN2, MIR23AHG, BDNF-AS, LRRC20, TXNDC9, RPF1, GTF2H1, CLHC1, NUP35, MIX23, NDUFA11, RPP30, CCAR1, CTBS,
TRIM66, CISD1, CETN3, SAMD13, ZNF257, C11orf58, TAS2R14, GLI2, PLCZ1, RFX1, CES1P1, MMP27, MOCS2, CCNT2, C2orf69, ZSCAN30, USP33, CGRRF1, SERP2, C1D, CENPQ, CCT5, HIKESHI, UBE2F, TPRKB,
ANAPC13, PRMT3, PSMA5, SCOC, PTPMT1, MTCH2, LOC100506606, NEXN-AS1, ZNF470, SELENOF, NPHP1, MAIP1, MRPL1, KHDC1, VPS26A, COX11, IGSF9B, DEPDC4, C1orf52, LIN7C, CABP1, WFDC10B, SLC25A16, TOMM5, RPAP2,
NOL12, RWDD1, N4BP2, NDUFA6, LSM3, SPA17, GEMIN6, CCDC138, MRPL17, SEPTIN10, RWDD3, MTLN, PSMA3, CCDC90B, ADK, CNIH4, STRA13, GLMN, PTRH2, CCDC82, CENPK, ODF2L, ZNF528, IGDCC4, LOC100130428,
FAM204A, LOC644656, CCDC66, CENATAC, DBI, PARPBP, ZFP28, MRPS16, PDE2A, MSANTD2, CAMK2G, MYH3, IFTAP, NUDCD2, SFMBT2, ATP5MG, PRPF38B, CKS2, MRPS23, GCFC2, PTPN2, PHKG2, KCNJ14, UCHL3, CHCHD1,
ACOX2, CIAO2A, SLC66A1LP, GEM, PUS7L, RLIG1, CDC42, NDUFA12, TMEM38B, LOC100507424, ATP5F1C, ITGB3BP, LSM5, C6orf52, ATP5MC3, ADSL, WASHC3, DCUN1D5, ZNF700, TSN, FAR1, C10orf55, CHMP5, RAD51AP1, ISCA1,
UBE2Q2, LOC100506354, CCDC18, CHAC2, SDHD, TRPV1, KLF6, B3GALT1, NPTXR, ZMYM1, CDK1, ZNF479, BOLA3, RTCA, TAF13, RBBP9, RBM26-AS1, NDUFS4, PIGK, FERRY3, MAMLD1, CRIPT, VCPKMT, ATP5PB, LAMTOR5,
BAHD1, PAFAH1B2, SASS6, C2orf76, IDI2-AS1, LHX1, RMDN2, ZNF540, SH3GLB1, CDC123, IL11, ZNF283, THOC7, FBXO36, EID3, FANCM, PRKACB, TIMP4, SDHAF2, HAUS2, RPP40, ORC3, PSMA1, RALB, C15orf40,
ALKBH8, RGS4, LRRIQ3, TIMM8B, LOC100130219, METTL5, ITGAE, TRMT13, ZNF485, YJEFN3, PTPN4, STXBP3, TLK2, CEP20, ZNF527, CFLAR-AS1, GMFB, DNAJC24, FOSB, DNAJC10, C9orf85, MTG1, GTF2H5, CLTC-IT1, LIN9,
BDNF, CMC1, C1orf53, SPATA1, MRPL50, MED21, ZNF571, UBA3, CYB5D1, ZNF44, RARS2, TOGARAM1, RPS19BP1, MMADHC, LOC648691, TEX30, COQ10B, ZNF100, USP16, DHX29, CEP290, LOC100506325, NDUFAF8, DNAH14, ANXA7,
RABGGTB, KRR1, SAAL1, MRPL47, COX7A2, DNTTIP2, RAD52, ZNHIT6, STRIP2, DUSP12, ZNF891, ABCD3, ARL16, ANKRD7, SEH1L, ROPN1L, FYRD1, ELOC, SMURF2, BCAS2, COXFA4, HIBCH, KATNBL1, PSMD13, OR10H3,
PTS, TMEM88, NOL11, ENOSF1, SP3, ZNF45, UQCRQ, GET3, TRAPPC13, TSGA10IP, ADPRHL1, DNAAF2, GNGT2, TNFSF15, RHEB, ZNF684, ZNF493, BTBD8, CNOT7, FRMD6-AS1, SETD4, STIL, CAPN11, EED, ZNF37BP,
C8orf34, C18ORF21, SF3B6, POLR2F, RNF32, RSL24D1, SAMD8, XRCC2, CDKN3, OLA1, CACYBP, KHDC1L, SPG7, PPP2R3C, ZNF226, GIP, RPPH1, ANAPC16, MICOS13, ZNF271P, TYW3, LOC100506358, SCARNA2, CDC7, SNRPD1,
TSLIG1, KCNMA1, NRIP3, NOP10, UQCC3, POLE2, KNSTRN, YES1, NDUFB6, FKBP3, MIS18BP1, MRPL58, ERCC8, GIN1, C22orf46P, BDH2, ZNF23, ORMDL1, PRSS3, LOC100288637, UEVLD, ZNF680, RPA3, LEKR1, MPRIP,
DCLK1, STYX, SCRN3, TAF1A, ZFP69B, ZNF140, METTL23, UROS, SNX21, PFDN4, EIF3M, HAT1, PIBF1, SIRAL1, ZNF383, SMC6, DPH5, FPGT, MSS51, PFDN5, SNHG3, SPATA4, MAP2K4, ARL5A, NRBF2,
SNHG20, ESF1, LOC730102, BBOF1, PTRHD1, BOLL, DDX50, RGS10, WDR75, CEP63, NTNG1, TRMT112, KISS1, FGFR1OP2, LECT2, EXTL2, SPTY2D1, DNAAF4, DTD2, ATPSCKMT, ALG14, C1orf220, ELP4, GTPBP10, TRIM23,
DYNC2H1, SSX2IP, BRMS1L, CYP2C8, SNX6, POMP, RAD21L1, PSMA6, CAVIN3, NME7, TLL2, PSMD6, PIH1D2, DKFZp434L192, COPS4, SLIRP, NDUFA5, BLZF1, ZUP1, CWC15, SUN3, TMEM9B, NTAN1, NRK, PRPF39,
LOC100506476, ZNF880, BIRC5, THUMPD2, ZNF208, OSGEPL1, ZNF10, CISD2, SNX7, CCDC112, DIMT1, MIGA1, PNPLA7, PMCH, KGD4, CALB2, ANKRD26, PKIB, SLC35A3, COL7A1, IFT46, LSMEM1, MPP3, LINC01588, NAA38,
OIP5, PPP1R21, TXN, SOWAHC, CT83, ZNF345, SUMO4, C11orf86, PIGL, SIRT7, SNHG6, RNF7, MICU3, DRICH1, ITGB1BP1, EPPIN, ZWINT, KTI12, DARS1, TIPIN, UQCRB, AMY2B, GTF2B, AGPS, ATG5,
ARHGAP22, FDX2, UBAC2-AS1, PTGR2, DENR, DYNC2I1, TRAPPC5, LYSMD3, MGC24103, LYRM2, EME1, AFMID, HPF1, MRPS18C, IFT25, LNPK, LRR1, CLGN, ACYP2, CFAP65, SOCS4, FGF13, HOATZ, MMP1, DDX20,
ZNF626, CREBZF, RBIS, CUL5, LOC100286925, RASA2, CDC37, KIAA1549L, C5orf63, MRPL12, TSACC, DUSP19, AKNAD1, ZSWIM7, PMS1, TUBGCP5, HSDL2, AFP, KCNQ1OT1, CFL2, AKIP1, IMMP1L, ZNF561, PDE8A, IMP3,
ACCS, AGAP3, LIF, MYSM1, COX7B, MYNN, GNAI3, ZNF267, SEC16B, MRPS28, ZNF644, IL31RA, PITPNC1, LINC00339, SPCS2, CAPZA2, PFDN1, RPL36, INTU, UTP18, LOC100506014, KIF13A, PITPNB, FKSG29, MARCHF4,
DPH3, MAP4K5, PHF5A, SPRED2, IMPA1, ZNF573, TRMT1, KLHDC2, XRCC4, GCLM, CALM2, DVL1, GRM5, BLOC1S2, GADD45GIP1, MZT2B, DPP9, N4BP2L2, NOM1, MRPL32, LOC100507634, ZNF180, SH2B3, RERGL, NAPG,
SREK1IP1, NR2C1, PPIP5K2, GEMIN2, ATG14, ZCWPW2, QRICH2, USP6, SGTB, LINC00473, C3orf38, ZNF426, UBE2D1, ZNF708, SLC71A1, PRKAG2, ZNF749, PGS1, ZFAND1, TTL, FLJ45513, C9orf43, SIVA1, UQCC5, SELENOK,
PRSS3P2, USP15, CDC27, SFTA3, IMPACT, ATG12, CLK1, HYLS1, ABHD5, SCFD1, MRPL11, FNBP4, RBKS, LINC00545, LOC157273, MRPL21, LOC100130100, SPHK1, NRAS, MRPL45, ZNF846, OVGP1, ZNF850, NDUFAF5, ERI2,
REEP3, LOC100507462, NAV2-AS4, GPN1, TAS2R39, ZNF260, TMEM170B, PDCD5, KERA, WDR20, HDDC2, IL33R, POLR2K, WDR89, RPS27A, METTL4, EXOSC8, NKAPD1, TEAD1, RPL5, POP5, ZNF607, SDHAF3, PRMT6, IGFN1,
GREB1L, GLRX2, LOC100128840, SRFBP1, DBT, TIMM23, RPP14, UBE2V2, PLGRKT, SLC30A7, LRRC34, ANKRD12, LRRC40, PLEKHH2, MAP3K20-AS1, SNHG5, CYB5R4, ZNF596, COPS9, EDN2, CELA1, WNT16, MYO16, PEX2, COMMD8,
WDFY2, ZNF43, SSR3, CNMD, AMZ2

Low expression (414):
NKIRAS2, LOC100505478, TMEM132E, KCNH4, TIGD5, PIGS, OS9, PSMD3, ZNF207, ERP29, ITGB7, ZNF524, GOLGA2, SPATA2L, CD300A, ATP6AP1, GABRR3, TBC1D13, RPN2, EIF4ENIF1, CYP4F11, SPTBN2, CNP, RETREG3, ALG12,
SLC37A2, LIG3, FBXO25, DOLPP1, EPOP, G6PC3, FAM222B, GAPVD1, MED24, COASY, HGC6.3, CIC, NUCB1, ARHGAP35, FOXO4, BLTP2, ITFG1, PBXIP1, GTF3C1, ZNF274, PRR14L, EXOC3, PIM3, RND1, WDR31,
REXO4, WIPF2, TAF15, YIPF3, CBX7, MED25, ZNF16, PGAM2, EEF2, ORMDL3, HCFC1, KAT6A, VWA5B1, SCAMP4, WIZ, WDR7, RARA, LYRM9, STAT3, LETM1, CPD, CC2D1A, DAG1, CDIPT, TNNT2,
CCDC134, ATF6, LEMD2, ZSWIM1, URGCP, STAC3, DROSHA, MIEN1, ATP6V1A, RAX, RNPEPL1, SRRM2, SYCE3, AGPAT3, ERC2, RTN4RL1, NRTN, IQCC, SUPT6H, BCL9, C4BPB, GLG1, FOXRED2, NTPCR, LAMP1,
TMEM131, KRTDAP, DPM2, DRC2, HEY2, TFAP2B, KAZN, EIF1, ZBTB45, SCAMP3, ESYT1, ZNF503, NSMCE3, LINC00482, SLC39A7, ATG9A, KLHL24, EIF2AK1, VENTX, POMC, ZNF628, LINC00189, NXPH4, KDM4A, MUC15,
KIAA1328, CHD4, KCND2, PGAP3, KHDRBS1, GOLPH3, CD82, PACSIN2, GLUL, C6orf47, BCKDHA, HOXD3, EXOC6, ERMP1, ATP6V0C, WWC2-AS2, MED16, FAM215A, DYNC1H1, ZNF579, PRR12, BMF, MUC5B, DIRAS1, SND1,
ZNF574, FAM222A, C16orf86, GFI1, GCM1, DDRGK1, BBC3, GCC1, RAI1, MAB21L3, CYB5R3, TM9SF4, NAA60, CRISP2, PP14571, WDR93, KCNQ4, DNASE2, MGC27382, HTT, ANKRD34A, ZNF830, PIGU, PIGO, MESP1,
EIF4G1, GMDS, AIFM1, HP, RUNDC1, PAX3, ZC3H4, ANKRD60, TMEM214, GUSB, MOGS, BRD7, SAMM50, POU3F4, OSBPL2, GNAS, TBC1D22A, HPCA, ADAR, CPLANE2, SCFD2, GRN, CIMAP2, LOC100287576, DNAJC7,
NELFA, MED12, SHC2, ZNF556, NAGLU, ACLY, TRRAP, ADRA1D, BMP3, FOXK1, ATP8A2, ZNF496, PCCB, PCDHGC5, ZER1, PRRC2A, FICD, TNPO3, ADGRB1, ZNF865, PIP4K2B, PIAS4, TAOK1, ADCK2, SPPL3,
KCNQ1DN, SFT2D3, STK11, EPRS1, SERPINA3, SPNS1, TEX44, PSME1, TM4SF18, NIPBL, CCDC97, NCSTN, KMT5C, TMEM229B, XRCC5, ATRN, MAN2B2, CDK5RAP2, C16orf89, SLC12A9, CENPBD1P, GTPBP6, MUC3A, PEDS1, SPTAN1,
RHOT1, NUP188, VWA5B2, RAB14, HRH2, FIP1L1, PCBP1, GARIN5B, ABCA3, KCNJ5, PACS2, CIMIP1, FMO5, PTPA, ADD1, ZNF609, SEL1L, OTX2, DYRK1A, NPM2, SPTLC2, SMARCC2, FBXL20, C1QTNF3, MAP3K11,
IL10RA, TSSK6, ZNF768, NFE2L1, INSIG1, ZNRF4, PEX11B, TMEM127, DYM, CCR10, URM1, CANX, NANOS3, TDRD7, CHRNA1, PLEKHH3, CREBBP, TTTY15, PRPF6, TOMM70, ATF5, CPT2, CASC3, MYRF-AS1, FCSK,
ALOX15B, EZH1, ZNF554, BRF2, BRD4, ALDH18A1, MSL1, DLGAP2, LONP2, PGLYRP1, POU3F1, SLC25A25, AAR2, GRIK4, PALM, KCNJ6, IGSF8, DOLK, IL17RA, ABCA17P, ANKRD30B, PMPCA, PCSK6, RNF4, ZNF672,
GPR26, DBP, NBAS, ATP6V1E1, NSD1, MBD6, KCTD1, CPA5, PIGT, SLC9A1, NSD3, TMEM63B, KIF12, VPS13D, ALG3, ANKRD35, RXRG, SPPL2C, LRRC4B, KLHDC4, SYNPO, N4BP1, ARL8A, COL14A1, B3GNT8,
MED1, YWHAG, DOHH, CLPTM1L, PTBP1, PARD6A, PPT2, BARX1, PPP6R1, TAAR8, DAB2IP, SIMC1, IGSF3, TMEM129, DUSP8, RTCB, GANAB, TBX6, GRK6, ARID1A, TMEM201, WNT4, TOM1, TCF25, WNT6,
OTULIN, UGGT1, PRKCSH, EXTL1, LOC283914, TADA2B, DIRAS2, STAT5B, KLHL25, NAT8, ANKRD13C-DT, GOLGA1, MYO15B, LRRC4, INAFM1, SUFU, FAM47C, ADCY4, FAM181A-AS1, GBGT1, JUND, IMMT, DERL1, PLA2G2E, PNPLA2,
IRF2BP2, ERAL1, SLC35A2, TOR2A, RHBG, ZBTB9, TNRC18, ZHX2, CNPY3, TUBG1, RABGAP1, SEMA6C, LILRA2, CFAP47
